Disease: developmental and epileptic encephalopathy 35
Species: Saccharomyces cerevisiae S288C
Database: Alliance of Genome Resources disease annotations
Description: A developmental and epileptic encephalopathy characterized by seizure onset in the first months of life, absence of normal development and absence of myelination of early neurological structures that has material basis in homozygous or compound heterozygous mutation in the ITPA gene on chromosome 20p13.
Identifier: DOID:0080458
Synonyms: DEE35; early infantile epileptic encephalopathy 35; EIEE35; ITPA-related encephalopathy
Parent terms: is a early infantile epileptic encephalopathy; is a autosomal recessive disease; is a developmental and epileptic encephalopathy
Evidence codes: IEA electronic annotation

Associated genes (1):
- HAM1 (nucleoside triphosphate pyrophosphohydrolase HAM1): implicated via orthology, IEA based on ITPA (Hsa)
